Organism: Mus musculus (genes given as human orthologs)
Source: Harmonizome dataset MPO Gene-Phenotype Associations
Set type: phenotype
Association: gene-phenotype associations from phenotyping studies of knockout mice
Measurement: association by various assays depending on phenotype

Genes (31):
HSD17B2 ZFP36L2 COL4A4 RRM2B PIK3C2A COL4A5 FOXP3 GOLM1 CHD2 KMT2A WWTR1 TTC7A TNS1 LGMN ARID5B VEGFA GNE PDSS2 LIPA COL4A3 GLIS2 SGPL1 TIPARP BCL2 UOX
MYO1E PTGS2 XDH AQP11 FAH ACTN4

Gene list: pale kidney
kidney lacks normal reddish coloration; often occurs with a bloodless or reduced vasculature condition (Mammalian Phenotype Ontology, MP_0004969)
Link: http://www.informatics.jax.org/searches/Phat.cgi?id=MP:0004969
